Phenotype: muscle cell of abdominal 2 lateral transverse muscle 3
Species: Drosophila melanogaster
Database: FlyBase phenotype annotations (phenotypic class, or the anatomical structure affected)
Description: Any muscle cell (FBbt:00005074) that is part of some abdominal 2 lateral transverse muscle 3 (FBbt:00058539).
Identifier: FBbt:00000723
Synonyms: A2 LT3 cell
Parent terms: is a muscle cell of A1-7 lateral transverse muscle 3; is a abdominal 2 lateral transverse muscle cell; part of abdominal 2 lateral transverse muscle 3

Genes whose perturbation gives this phenotype (5):
- ap (apterous): ap<P44> PMID:1524829; ap<hs.PB> PMID:1524829
- Dr (Drop): Dr<Δ68> PMID:9486795
- drl (derailed): drl<R343> PMID:8787750; drl<R300> PMID:8787750
- insc (inscuteable): insc<P8> PMID:7615665; insc<8> PMID:9428422
- pon (partner of numb): pon<P65> PMID:9790529
